Gene set: hsa-miR-4251
Species: Homo sapiens
Database: Harmonizome dataset TargetScan Predicted Conserved microRNA Targets
Link: http://www.targetscan.org/cgi-bin/targetscan/vert_70/targetscan.cgi?mirg=hsa-miR-4251
Set type: microRNA
Association: target gene-microRNA associations predicted using conserved miRNA seed sequences
Measurement: association by computational motif search

Genes (662):
TSPAN12, CDH26, MAML1, SLC6A1, C1QTNF5, DGKB, SGK3, MCM3AP, FOS, POU1F1, C8orf44-SGK3, SLC8A2, MICU3, CMAS, UHRF1, ZNRF3, TLNRD1, MFRP, LCOR, IKZF2, FYN, SENP7, NRP1, SPICE1, TIA1,
NDUFA6, N4BP2, PPP4R1, JRKL, TCF7, SEPTIN10, MYOCD, NBEA, GALNT15, NRAS, CYTH3, ID1, OCLN, IGSF3, GABPB1, MTA2, KLF12, RAB11FIP2, THRAP3, GP5, ADCY7, PLAC8, MGLL, CDK20, BDP1,
POLDIP2, NAALAD2, WDR72, BHLHE41, ABRAXAS2, SCN8A, LMNB1, RAD17, ZBTB7A, SRP9, LAMA4, SYNJ2BP, FGF14, DDI1, CAMLG, COL4A3, BMPR1A, AUTS2, MIA2, SLF2, CENPB, DIS3, ABT1, RPP14, PPP2R5E,
SHISA9, TSPAN2, KDM4B, RASSF3, WIPF2, DDX3X, EDA2R, ARHGAP18, DDX52, C4orf33, ASAP1, PCNX1, BCAS1, KBTBD4, FAM43A, DDHD1, NFE2L1, GRM3, BCL7A, CNN3, ADGRB2, TGFBR1, FZD3, TLN2, DELE1,
PRRG4, HTR2A, PLPPR2, EEF1AKMT3, DACT1, STK11IP, HES5, RALGAPB, PTK2, HACD3, LRRC7, NPL, LAMTOR3, GABRB3, RIMS2, NCOA3, FKBP1A, GRM5, KDM5B, ARHGEF7, CNDP2, DCLK1, ZIC3, PCBP4, TMIE,
RRAGB, HLA-DOA, THAP3, WASHC4, CIAO2A, GPR137C, GALNTL6, MXD4, PTGFRN, PPM1E, ATXN7L1, ATP8A1, SLC35G1, NWD1, SLC25A53, SEMA3G, RBM41, TCERG1L, LATS2, ZNF396, IRX2, WAPL, SLC17A5, USP32, FRAT2,
STAG1, PLPPR5, CDV3, ACSL6, LINC01600, SPEN, COL4A6, PADI3, CD8A, DRAM2, DPH2, SLC35B2, CORO2B, ETV6, CHFR, RASSF5, TMEM161B, EGR3, ZFHX4, GLT8D1, HOMER1, ADAM12, CDCA7L, USP15, MBTPS2,
EPB41, PHB2, CYRIA, USP30, ANGPTL2, DCP1A, EBF3, ZNF644, KCTD10, KCNS3, SLC25A38, ABI2, AQP11, C2orf68, MEOX2, CLTC, SNX4, PTCD2, TENT4B, SLC39A9, ARSI, RNF170, PCTP, ZC3H18, SLC9A5,
MAP3K2, NIPBL, ANO3, PRSS35, TMEM216, THSD7B, MED13, PLEKHH2, RNF180, ZFHX3, DCP2, MEIS2, ABTB3, BACH1, GLIPR2, GPCPD1, NUP153, PPP4R3A, USP6, LIMK1, IGDCC3, RECQL5, HCFC1, AP1AR, NMNAT2,
TSEN15, TCF7L2, APH1A, ZC3H14, CTBP2, NTM, HRH1, SMIM15, MAP2K4, SOX4, CCDC69, IPMK, UBR3, UBE2D2, LINC03122, CCM2, SMC5, TDRD6, AAK1, SLC30A8, TXLNG, DPAGT1, BMP2, TMEM219, PAQR8,
LFNG, HCK, LRRTM3, STUM, STAT3, SENP1, HIP1, TP53INP1, CD274, CTBP1, AP1S3, OSBPL6, DNAJC3, DLGAP2, TBC1D22B, GANC, BACH2, UBE2G1, PXDN, PRKAB1, AXIN1, TRMT1L, ULK2, MBNL3, EEF1A1,
KCNIP3, SEC24C, ADAT1, CCNG2, CUX1, SYNPO2, C19orf38, ATF7, DCC, PTPN18, SEPTIN5, FAM53B, PNO1, SLC14A1, HS2ST1, ANTXR1, FBN1, MIER1, LDAH, ZFP3, ZNF706, ZC3H12C, FOXD1, BAGE3, RGS7BP,
BAGE5, IDE, BAGE4, BAGE2, AGFG1, SLC17A7, USP31, TPD52L2, TMEM120B, KIF3B, TRNP1, GALNT13, CACNA1A, SNX24, TMEM154, PPARD, TENT5C, ZC3H7B, PDS5A, SEMA4D, MME, MFHAS1, FAM117B, JPH4, TRPC5,
TNFRSF1A, ATP10D, PPFIA4, C1orf210, RFTN2, KCNIP1, PLAG1, SLC38A9, CTNNB1, CREBL2, CADM3, CERS3, TAF9B, DNPEP, MAPK1IP1L, ZNF516, SLC12A6, POLR3G, PHKG2, PNP, MAP3K12, ZSWIM5, ZSWIM6, ACVR2B, HTT,
DTX3L, ZNF792, GAREM1, MEGF8, GLI3, DPYSL2, NYAP2, ENAH, RBM20, STAC2, IER3IP1, NCOA7, KCNJ10, IRF4, FYRD1, ZFYVE1, TMEM245, ARID3B, SLU7, RYBP, ELK1, CLUH, SIDT2, ANKRD13A, IL16,
TRMT9B, SLC7A14, CEP68, CACNA2D2, GRM1, SLC7A1, TRAK2, MTUS1, UNC5C, KLF13, CEP170B, FCSK, ZRANB1, GOLGB1, SH3TC2, RAB39A, FERRY3, BNC1, SSH2, UBQLN2, HABP2, API5, CLASP1, AK2, DIRAS1,
CAMK1D, SSTR1, TMEM168, MYT1, PPP2R3A, MTF1, FEN1, STX1B, TRIM9, HEATR9, MAPK7, ODR4, PLPPR4, MFAP3L, TENM3, RHOT2, SOBP, EYA4, PSME3, USP2, VGLL3, KBTBD3, MYBL2, THEMIS2, CDC42SE1,
ZNF436, MFAP3, FZD4, MAP3K3, RABL6, RAB39B, CLEC16A, IFRD2, SEC61A1, FBXO10, RTP1, LRP6, AGPAT3, ANKRD50, INTS6, MBNL1, KPNA6, RAPGEF5, TNRC6B, SYNGAP1, UPF1, RIC8B, H4C13, TCEANC2, ZMIZ1,
PPFIBP1, DAAM2, MAP3K13, PHF2, ATP6V1A, VAT1, MYSM1, RXRA, ITPR2, PAPPA, LMLN, DSEL, WASF3, EMP1, NOS1AP, PPP2R2C, EML4, PER1, PYGO2, TEF, SLITRK4, GPRIN1, ARHGAP26, RAB3D, BRMS1,
HSDL1, FOXP1, PEG10, BTLA, APPL1, MTF2, IST1, IMPA2, TBC1D1, ADCY5, STRN, SLAIN2, AJUBA, CMTM4, NRIP2, XIAP, FRMPD4, GGA2, C6orf89, LSM5, CCDC117, TMEM101, FAM81A, CHP2, PIP4K2B,
TBC1D10B, CRY2, KCNA6, ESRRG, PAK6, SZRD1, YPEL2, MLLT1, ZNF618, DIO2, POLR2F, TXLNA, CD47, NFATC2IP, SNX20, CCL22, CAMSAP2, ZG16, FAM219B, LMNB2, HCN3, SLCO2A1, UBTF, TFCP2L1, PRKAB2,
CREB3L2, CCDC50, POGK, STK10, WWC1, IKZF4, NPAS3, GPR26, PTPN3, MAPRE2, YOD1, ABCC4, STXBP5L, SOX5, ETNK1, LIN28A, CUL3, NMT2, KLHDC10, NAIF1, LDLRAD3, DGKE, TNRC6A, MANEA, MAPK8IP3,
WIPF3, PKNOX1, SP1, HELZ, HNRNPUL2, UNC80, MAPK1, CACNA1B, MCTP2, RIPOR2, VANGL1, CCNJ, HIC2, CSNK1G1, RNF4, LONRF2, CDK16, ARFGEF3, CHIC1, POU2AF1, TNFSF15, EDNRB, BAHCC1, ONECUT2, QKI,
PLAC4, GMFB, IL17RD, PTAR1, CAMK2A, C10orf105, GNG2, RIMKLA, NSL1, UBE2W, RAB6B, CRTC3, LRP8, IGF2BP1, TMEM178B, NKAPD1, UNC5D, TRAF6, KSR2, MTMR9, S1PR2, BCAT1, TFDP2, HLCS, EHF,
KCNN3, PURB, ZNF629, BRWD1, ELAPOR1, CBX5, ST6GAL1, MED1, C1orf21, DICER1, REST, BMF, AFF1, ZMYM2, SPRY3, XYLT1, POU2F1, MOSMO, CSRNP3, IFFO2, FUT9, EFNB2, CDC14B, AMER1, ABLIM1,
INO80D, RSBN1, TLCD5, DNAL1, CPD, PARM1, EIF5A2, GRSF1, RIMS3, SYT2, ANKRD33B, ZDHHC21, STX17, RAB11FIP1, IGF1R, SYT7, UTP25, MYO5A, SLC36A1, CHST3, PGAP1, LMX1B, BSN, ADCY1, CLCN5,
MYO6, PPARA, ZBTB44, NIPA1, CD44, MKNK2, VPS53, GPR180, MEGF9, SHISA6, SFMBT2, TMTC1
